# GO0032364 oxygen homeostasis

Organism: Mus musculus
Source: miEAA, miRWalk GO mature

microRNAs (1):
- mmu-miR-7b-5p
